Organism: Homo sapiens
Source: miEAA, miRPathDB Reactome mature

microRNAs (38):
- hsa-miR-5693
- hsa-miR-6766-5p
- hsa-miR-652-3p
- hsa-miR-6802-5p
- hsa-miR-4758-5p
- hsa-miR-6759-5p
- hsa-miR-100-5p
- hsa-miR-6748-5p
- hsa-miR-1276
- hsa-miR-146a-3p
- hsa-miR-296-3p
- hsa-miR-186-5p
- hsa-miR-615-3p
- hsa-miR-6839-3p
- hsa-miR-3935
- hsa-miR-8057
- hsa-miR-5004-3p
- hsa-miR-1293
- hsa-miR-6745
- hsa-miR-6822-3p
- hsa-miR-6756-5p
- hsa-miR-744-5p
- hsa-miR-1287-5p
- hsa-miR-6793-5p
- hsa-miR-4483
- hsa-miR-98-5p
- hsa-miR-629-5p
- hsa-miR-4766-5p
- hsa-miR-760
- hsa-miR-3196
- hsa-miR-138-5p
- hsa-miR-92b-5p
- hsa-miR-3940-5p
- hsa-miR-1238-5p
- hsa-miR-4507
- hsa-miR-34a-5p
- hsa-miR-6069
- hsa-miR-363-5p

microRNA set: ERCC6 (CSB) and EHMT2 (G9a) positively regulate rRNA expression
